Relations of Homo sapiens LHCGR in curated interaction databases, through Pathway Commons

LHCGR interacts with ARRB2 (BioGRID) [PMID 11867621]; CANX (HPRD) [PMID 9528938]; CGA (BioGRID/HPRD) [PMID 10342833]; CGB3 (HPRD) [PMID 2254302]; CGB5 (HPRD) [PMID 2254302]; CGB7 (HPRD) [PMID 2254302]; CGB8 (HPRD) [PMID 2254302]; CHST9 (HPRD) [PMID 11445554]; DNAJC18 (BioGRID) [PMID 33961781]; FURIN (BioGRID) [PMID 33961781]; GIPC1 (BIND/BioGRID/HPRD) [PMID 14507927]; GNAI2 (HPRD) [PMID 10493819]; GNAS (HPRD) [PMID 10493819]; LHB (HPRD) [PMID 3470775]; MAP2K1 (BioGRID) [PMID 36736316]; MAP2K2 (BioGRID) [PMID 36736316]; MPG (BioGRID) [PMID 23537643]; NHERF1 (BIND/HPRD) [PMID 14507927]; PITPNA (BioGRID) [PMID 33961781]; TSHR (HPRD) [PMID 1651314].
LHCGR is in a complex with GIPC1 (CORUM) [PMID 14507927].